Gene set: Keratan sulfate/keratin metabolism
Species: Homo sapiens
Database: Harmonizome dataset Reactome Pathways 2014
Link: http://www.reactome.org/PathwayBrowser/#/R-HSA-1638074
Set type: pathway

Genes (33):
- SLC35D2 (solute carrier family 35 member D2)
- B4GALT4 (beta-1,4-galactosyltransferase 4)
- CHST2 (carbohydrate sulfotransferase 2)
- B3GNT7 (UDP-GlcNAc:betaGal beta-1,3-N-acetylglucosaminyltransferase 7)
- B3GNT1
- ST3GAL1 (ST3 beta-galactoside alpha-2,3-sialyltransferase 1)
- KERA (keratocan)
- B3GNT2 (UDP-GlcNAc:betaGal beta-1,3-N-acetylglucosaminyltransferase 2)
- GLB1 (galactosidase beta 1)
- HEXA (hexosaminidase subunit alpha)
- ACAN (aggrecan)
- CHST1 (carbohydrate sulfotransferase 1)
- LUM (lumican)
- GLB1L (galactosidase beta 1 like)
- HEXB (hexosaminidase subunit beta)
- ST3GAL6 (ST3 beta-galactoside alpha-2,3-sialyltransferase 6)
- FMOD (fibromodulin)
- B4GALT3 (beta-1,4-galactosyltransferase 3)
- ST3GAL2 (ST3 beta-galactoside alpha-2,3-sialyltransferase 2)
- ST3GAL4 (ST3 beta-galactoside alpha-2,3-sialyltransferase 4)
- CHST6 (carbohydrate sulfotransferase 6)
- CHST5 (carbohydrate sulfotransferase 5)
- OMD (osteomodulin)
- B3GNT4 (UDP-GlcNAc:betaGal beta-1,3-N-acetylglucosaminyltransferase 4)
- B4GALT2 (beta-1,4-galactosyltransferase 2)
- B3GNT3 (UDP-GlcNAc:betaGal beta-1,3-N-acetylglucosaminyltransferase 3)
- PRELP (proline and arginine rich end leucine rich repeat protein)
- B4GALT5 (beta-1,4-galactosyltransferase 5)
- ST3GAL3 (ST3 beta-galactoside alpha-2,3-sialyltransferase 3)
- B4GALT6 (beta-1,4-galactosyltransferase 6)
- B4GALT1 (beta-1,4-galactosyltransferase 1)
- OGN (osteoglycin)
- GNS (glucosamine (N-acetyl)-6-sulfatase)
